PTPRU (Homo sapiens): relations recorded in curated interaction databases

PTPRU interacts with AAMP (IntAct/BioGRID) [PMID 26186194, 28514442, 33961781]; ABI2 (IntAct/BioGRID) [PMID 27880917]; ACE2 (BioGRID) [PMID 37499664]; AFDN (BioGRID) [PMID 28675297]; APEX1 (BioGRID) [PMID 28986522]; ARHGAP5 (IntAct/BioGRID) [PMID 27880917]; ARL2 (IntAct/BioGRID) [PMID 27880917]; ASIC4 (BioGRID) [PMID 33961781]; BAGE2 (BioGRID) [PMID 33961781]; BTNL2 (BioGRID) [PMID 33961781]; C1QB (BioGRID) [PMID 33961781]; CA10 (BioGRID) [PMID 33961781]; CALR (BioGRID) [PMID 28675297]; CANX (BioGRID) [PMID 28675297]; CBLN4 (BioGRID) [PMID 33961781]; CDH5 (IntAct/BioGRID) [PMID 28514442, 33961781]; CDHR4 (BioGRID) [PMID 33961781]; CIBAR1 (BioGRID) [PMID 28675297]; CKAP5 (BioGRID) [PMID 28675297]; CLEC12B (BioGRID) [PMID 33961781]; CLEC2D (IntAct/BioGRID) [PMID 28514442, 33961781]; CLGN (BioGRID) [PMID 28675297, 33961781]; CSE1L (BioGRID) [PMID 28675297]; CTLA4 (BioGRID) [PMID 33961781]; CTNNA1 (BioGRID) [PMID 28675297].
PTPRU interacts with CTNNB1 (BioGRID/HPRD) [PMID 9054423, 12501215, 16574648]; DDOST (BioGRID) [PMID 28675297]; DHFR2 (BioGRID) [PMID 33961781]; DNAJB11 (BioGRID) [PMID 28675297]; DNAJB9 (BioGRID) [PMID 33961781]; DNAJC10 (BioGRID) [PMID 28675297]; DNAJC16 (BioGRID) [PMID 28675297]; DSG2 (BioGRID) [PMID 28675297]; EGFR (BioGRID) [PMID 8870675]; ERBB2 (IntAct/BioGRID) [PMID 28065597]; FBXO2 (BioGRID) [PMID 33961781]; FBXO6 (BioGRID) [PMID 33961781]; FIBIN (BioGRID) [PMID 33961781]; FUT8 (BioGRID) [PMID 28675297]; GANAB (BioGRID) [PMID 28675297]; GNAI1 (HPRD) [PMID 16298104]; GNAI2 (HPRD) [PMID 16298104]; GNAI3 (HPRD) [PMID 16298104]; GNAO1 (HPRD) [PMID 10196137]; GOLIM4 (IntAct/BioGRID) [PMID 28514442, 28675297, 33961781]; GPIHBP1 (BioGRID) [PMID 33961781]; GRAMD1A (BioGRID) [PMID 28675297]; HFE (BioGRID) [PMID 33961781]; HLA-DRA (BioGRID) [PMID 33961781]; HLA-G (BioGRID) [PMID 33961781].
PTPRU interacts with IL5RA (BioGRID) [PMID 33961781]; IRS1 (BioGRID) [PMID 11781100]; KATNIP (IntAct) [PMID 26714646]; KIF7 (BioGRID) [PMID 28675297]; KIT (IntAct/HPRD) [PMID 10397721]; KLRC1 (BioGRID) [PMID 33961781]; LEMD3 (BioGRID) [PMID 28675297]; LY86 (BioGRID) [PMID 33961781]; MACO1 (IntAct/BioGRID) [PMID 27880917, 28675297]; MFAP4 (BioGRID) [PMID 33961781]; MON2 (BioGRID) [PMID 28675297]; NCR3 (BioGRID) [PMID 33961781]; NHS (IntAct/BioGRID) [PMID 27880917]; NHSL1 (IntAct/BioGRID) [PMID 27880917]; NOMO1 (BioGRID) [PMID 28675297]; NRSN1 (BioGRID) [PMID 33961781]; NUP210 (BioGRID) [PMID 28675297]; NXPH3 (BioGRID) [PMID 33961781]; OPA1 (BioGRID) [PMID 28675297]; P4HB (BioGRID) [PMID 28675297]; PCDH20 (BioGRID) [PMID 33961781]; PCDHB3 (BioGRID) [PMID 33961781]; PCDHB7 (BioGRID) [PMID 33961781]; PCDHGB1 (IntAct/BioGRID) [PMID 28514442, 33961781]; PCDHGB4 (IntAct/BioGRID) [PMID 28514442].
PTPRU interacts with PCDHGC5 (BioGRID) [PMID 33961781]; PDIA3 (BioGRID) [PMID 28675297]; PDIA4 (BioGRID) [PMID 28675297]; PDIA6 (BioGRID) [PMID 28675297]; PI15 (BioGRID) [PMID 33961781]; PLOD1 (BioGRID) [PMID 28675297]; PPFIA3 (HPRD) [PMID 9624153]; PRG2 (BioGRID) [PMID 33961781]; PRKDC (BioGRID) [PMID 28675297]; PRRC2A (BioGRID) [PMID 28675297]; PRRC2B (BioGRID) [PMID 28675297]; PSMD1 (BioGRID) [PMID 28675297]; PSMD12 (BioGRID) [PMID 28675297]; PSMD13 (BioGRID) [PMID 28675297]; PTPRK (IntAct/BioGRID) [PMID 28514442, 33961781]; RPL10 (BioGRID) [PMID 33961781]; SCGB1D1 (IntAct/BioGRID) [PMID 28514442, 33961781]; SDF2L1 (BioGRID) [PMID 33961781]; SGCA (IntAct/BioGRID) [PMID 26186194, 28514442, 33961781]; SIRPD (BioGRID) [PMID 33961781]; ST7 (IntAct/BioGRID) [PMID 27880917]; ST8SIA4 (BioGRID) [PMID 33961781]; TAFA2 (BioGRID) [PMID 33961781]; TAFA4 (IntAct/BioGRID) [PMID 28514442, 33961781]; TELO2 (BioGRID) [PMID 28675297].
PTPRU interacts with TMEM106A (BioGRID) [PMID 33961781]; TMEM98 (BioGRID) [PMID 33961781]; TP53 (BioGRID) [PMID 32807901]; TRMT10C (BioGRID) [PMID 28675297]; UBE3C (BioGRID) [PMID 28675297]; UGGT1 (BioGRID) [PMID 28675297]; UNC45A (BioGRID) [PMID 28675297]; VCP (BioGRID) [PMID 28675297]; VEGFD (BioGRID) [PMID 33961781]; VIRMA (BioGRID) [PMID 29507755]; XPO1 (BioGRID) [PMID 28675297]; ZNRF4 (IntAct/BioGRID) [PMID 28514442, 33961781].